# gamma ray resistance: decreased

Organism: Saccharomyces cerevisiae S288C
Source: Saccharomyces Genome Database phenotype annotations

The level of resistance to gamma radiation.

Genes whose perturbation gives this phenotype (69):
- SAE2 (ssDNA endodeoxyribonuclease SAE2): null, homozygous diploid PMID:12816519; null, homozygous diploid, competitive growth PMID:12816519
- SWI3 (Swi3p): null, classical genetics, sensitive; 1-10% survival PMID:18056469
- UBP8 (ubiquitin-specific protease UBP8): null, homozygous diploid PMID:12816519; null, homozygous diploid, competitive growth PMID:12816519
- ULP2 (SUMO protease ULP2): null, classical genetics PMID:10713161
- HFI1 (Hfi1p): null, classical genetics, sensitive; 1-10% survival PMID:18056469
- REV3 (DNA-directed DNA polymerase): unspecified, classical genetics PMID:7009316
- DOT1 (histone methyltransferase DOT1): null, classical genetics PMID:16166626
- VMA11 (H(+)-transporting V0 sector ATPase subunit c'): null, classical genetics, slightly sensitive; 10-50% survival PMID:18056469
- ZUO1 (zuotin): null, classical genetics, sensitive; 1-10% survival PMID:18056469
- RSC1 (RSC subunit protein RSC1): null, homozygous diploid PMID:12816519; null, homozygous diploid, competitive growth PMID:12816519
- RAD61 (Rad61p): null, homozygous diploid PMID:12816519; null, homozygous diploid, competitive growth PMID:12816519
- RAD51 (recombinase RAD51): null, classical genetics, hypersensitive; less than 1% survival PMID:18056469
- UNG1 (uracil-DNA glycosylase): null, classical genetics, media with aminopterin and sulfanilamide PMID:16863931
- SET1 (histone methyltransferase SET1): null, classical genetics PMID:16166626
- CDC55 (protein phosphatase 2A regulatory subunit CDC55): null, classical genetics PMID:9001215
- NAB6 (Nab6p): null, homozygous diploid PMID:12816519; null, homozygous diploid, competitive growth PMID:12816519
- MRPL6 (mitochondrial 54S ribosomal protein uL6m MRPL6): null, classical genetics, slightly sensitive; 10-50% survival PMID:18056469
- UBR1 (E3 ubiquitin-protein ligase UBR1): null, homozygous diploid PMID:12816519; null, homozygous diploid, competitive growth PMID:12816519
- XRS2 (Xrs2p): null, classical genetics, hypersensitive; less than 1% survival PMID:18056469
- LRP1 (Lrp1p): null, classical genetics PMID:12421302
- RAD24 (Rad24p): null, homozygous diploid, competitive growth PMID:12816519
- RAD30 (DNA-directed DNA polymerase eta): null, classical genetics, 150 Gy PMID:23326240
- NEW1 (New1p): null, classical genetics, slightly sensitive; 10-50% survival PMID:18056469
- RAD59 (Rad59p): null, homozygous diploid, competitive growth PMID:12816519
- MAC1 (Mac1p): null, classical genetics, slightly sensitive; 10-50% survival PMID:18056469
- NPL6 (Npl6p): null, homozygous diploid PMID:12816519; null, homozygous diploid, competitive growth PMID:12816519
- GND1 (phosphogluconate dehydrogenase (decarboxylating) GND1): null, classical genetics, slightly sensitive; 10-50% survival PMID:18056469
- ECO1 (Eco1p): conditional, classical genetics, permissive temperature (23°C) PMID:18653893
- RAD5 (DNA helicase RAD5): null, homozygous diploid, competitive growth PMID:12816519
- MMS4 (Mms4p): null, homozygous diploid PMID:12816519; null, homozygous diploid, competitive growth PMID:12816519
- RDH54 (DNA-dependent ATPase RDH54): null, homozygous diploid, competitive growth PMID:12816519
- SHE1 (She1p): null, homozygous diploid PMID:12816519; null, homozygous diploid, competitive growth PMID:12816519
- MMS2 (E2 ubiquitin-conjugating protein MMS2): null, homozygous diploid, competitive growth PMID:12816519
- MCD1 (kleisin alpha): conditional, classical genetics, permissive temperature (25°C), increased sensitivity to treatment with 15 krad of gamma rays PMID:9491073
- ASF1 (nucleosome assembly factor ASF1): null, classical genetics, sensitive; 1-10% survival PMID:18056469
- MUS81 (Mus81p): null, homozygous diploid PMID:12816519; null, homozygous diploid, competitive growth PMID:12816519
- RKM1 (protein-lysine N-methyltransferase): null, homozygous diploid PMID:12816519; null, homozygous diploid, competitive growth PMID:12816519
- DDC1 (Ddc1p): null, homozygous diploid, competitive growth PMID:12816519
- IDP1 (isocitrate dehydrogenase (NADP(+)) IDP1): null, homozygous diploid, competitive growth PMID:12816519
- GPX2 (glutathione peroxidase GPX2): null, homozygous diploid PMID:12816519; null, homozygous diploid, competitive growth PMID:12816519
- RAD6 (E2 ubiquitin-conjugating protein RAD6): unspecified, classical genetics PMID:5708072
- RAD9 (chromatin-binding protein RAD9): null, homozygous diploid, competitive growth PMID:12816519; null, classical genetics PMID:16166626; unspecified, classical genetics PMID:5708072
- MGM101 (Mgm101p): null, classical genetics, permissive temperature (25°C), irradiation specifically affects the mtDNA; measured by respiratory deficiency upon outgrowth at the PMID:10209025
- SRS2 (DNA helicase SRS2): null, homozygous diploid PMID:2552405
- RAD17 (Rad17p): null, homozygous diploid, competitive growth PMID:12816519; null, classical genetics PMID:16166626
- ARP8 (Arp8p): null, homozygous diploid PMID:12816519; null, homozygous diploid, competitive growth PMID:12816519
- VMA21 (Vma21p): null, classical genetics, slightly sensitive; 10-50% survival PMID:18056469
- RAD50 (MRX complex DNA-binding subunit): null, classical genetics, hypersensitive; less than 1% survival PMID:18056469
- RPL20A (60S ribosomal protein eL20 RPL20A): null, homozygous diploid PMID:12816519; null, homozygous diploid, competitive growth PMID:12816519
- ASC1 (40S ribosomal protein RACK1 ASC1): null, classical genetics, sensitive; 1-10% survival PMID:18056469
- TRP1 (phosphoribosylanthranilate isomerase TRP1): null, classical genetics, slightly sensitive; 10-50% survival PMID:18056469
- SSZ1 (ribosome-associated complex protein SSZ1): null, classical genetics, hypersensitive; less than 1% survival PMID:18056469
- PSY1 (Dubious open reading frame; unlikely to encode a functional protein, based on available experimental and comparative sequence data; not conserved in closely related Saccharomyces species; 69% of ORF overlaps the uncharacterized ORF YKL075C): null, homozygous diploid PMID:12816519; null, homozygous diploid, competitive growth PMID:12816519
- YDJ1 (type I HSP40 co-chaperone YDJ1): null, classical genetics, sensitive; 1-10% survival PMID:18056469
- HOM6 (homoserine dehydrogenase): null, classical genetics, slightly sensitive; 10-50% survival PMID:18056469
- THR1 (homoserine kinase): null, homozygous diploid PMID:12816519; null, homozygous diploid, competitive growth PMID:12816519
- IMP21 (Imp21p): null, classical genetics PMID:8628275
- MEC3 (Mec3p): null, homozygous diploid, competitive growth PMID:12816519
- IRC4 (Irc4p): null, homozygous diploid PMID:12816519; null, homozygous diploid, competitive growth PMID:12816519
- RAD54 (DNA-dependent ATPase RAD54): null, homozygous diploid, competitive growth PMID:12816519
- RAD55 (putative DNA-dependent ATPase RAD55): null, classical genetics, reduced temperature (23°C) PMID:7651402; null, homozygous diploid, competitive growth PMID:12816519; null, classical genetics, sensitive; 1-10% survival PMID:18056469
- APN1 (DNA-(apurinic or apyrimidinic site) lyase APN1): null, classical genetics, media with aminopterin and sulfanilamide PMID:16863931
- TDA5 (Tda5p): null, homozygous diploid PMID:12816519; null, homozygous diploid, competitive growth PMID:12816519
- POL3 (DNA-directed DNA polymerase delta POL3): conditional, classical genetics, YPD | gamma rays (10Gy/min) | permissive (24°C) PMID:9258670
- SNF2 (SWI/SNF catalytic subunit SNF2): null, classical genetics, sensitive; 1-10% survival PMID:18056469
- MRE11 (MRX complex nuclease subunit): null, classical genetics PMID:16143598; reduction of function, classical genetics PMID:16143598; null, classical genetics, hypersensitive; less than 1% survival PMID:18056469
- RAD57 (putative DNA-dependent ATPase RAD57): null, classical genetics, reduced temperature (23°C) PMID:7651402; null, homozygous diploid, competitive growth PMID:12816519; null, classical genetics, hypersensitive; less than 1% survival PMID:18056469
- YBR099C: null, homozygous diploid PMID:12816519; null, homozygous diploid, competitive growth PMID:12816519
- RAD52 (recombinase RAD52): null, classical genetics PMID:2693208; null, classical genetics PMID:3887146; null, classical genetics, hypersensitive; less than 1% survival PMID:18056469
